hsa-miR-628-3p
Homo sapiens, Harmonizome dataset TargetScan Predicted Conserved microRNA Targets

Link: http://www.targetscan.org/cgi-bin/targetscan/vert_70/targetscan.cgi?mirg=hsa-miR-628-3p
Set type: microRNA
Association: target gene-microRNA associations predicted using conserved miRNA seed sequences
Measurement: association by computational motif search

Genes (113):
- SGCD (sarcoglycan delta)
- ADAMTS1 (ADAM metallopeptidase with thrombospondin type 1 motif 1)
- NALF1 (NALCN channel auxiliary factor 1)
- SPAG1 (sperm associated antigen 1)
- ISL1 (ISL LIM homeobox 1)
- AKAP10 (A-kinase anchoring protein 10)
- SEPTIN7 (septin 7)
- VAMP2 (vesicle associated membrane protein 2)
- SLC40A1 (solute carrier family 40 member 1)
- MIB1 (MIB E3 ubiquitin protein ligase 1)
- TMEM26 (transmembrane protein 26)
- ZNF544 (zinc finger protein 544)
- NEXMIF (neurite extension and migration factor)
- MEX3A (mex-3 RNA binding family member A)
- PTBP2 (polypyrimidine tract binding protein 2)
- PAIP1 (poly(A) binding protein interacting protein 1)
- ZBED4 (zinc finger BED-type containing 4)
- RDH11 (retinol dehydrogenase 11)
- MIPOL1 (mirror-image polydactyly 1)
- TRIM24 (tripartite motif containing 24)
- GK5 (glycerol kinase 5)
- FRY (FRY microtubule binding protein)
- FREM2 (FRAS1 related extracellular matrix 2)
- DEPTOR (DEP domain containing MTOR interacting protein)
- SYNC (syncoilin, intermediate filament protein)
- SINHCAF (SIN3-HDAC complex associated factor)
- MAMDC2 (MAM domain containing 2)
- NLK (nemo like kinase)
- ELOC (elongin C)
- BEND4 (BEN domain containing 4)
- ALG9 (ALG9 alpha-1,2-mannosyltransferase)
- SPIRE1 (spire type actin nucleation factor 1)
- NETO1 (neuropilin and tolloid like 1)
- ATP6V1G1 (ATPase H+ transporting V1 subunit G1)
- RBM41 (RNA binding motif protein 41)
- MRGBP (MRG domain binding protein)
- RBFOX2 (RNA binding fox-1 homolog 2)
- SPTB (spectrin beta, erythrocytic)
- RIPOR2 (RHO family interacting cell polarization regulator 2)
- TEP1 (telomerase associated protein 1)
- HUNK (hormonally up-regulated Neu-associated kinase)
- TLCD3A (TLC domain containing 3A)
- PHAX (phosphorylated adaptor for RNA export)
- KRAS (KRas proto-oncogene, GTPase)
- SLC24A1 (solute carrier family 24 member 1)
- DTL (denticleless E3 ubiquitin protein ligase adapter)
- SYNJ2BP (synaptojanin 2 binding protein)
- TMTC1 (transmembrane O-mannosyltransferase targeting cadherins 1)
- LSM12 (LSM12 homolog)
- RBMS1 (RNA binding motif single stranded interacting protein 1)
- RBL2 (RB transcriptional corepressor like 2)
- USP37 (ubiquitin specific peptidase 37)
- JMY (junction mediating and regulatory protein, p53 cofactor)
- PPM1A (protein phosphatase, Mg2+/Mn2+ dependent 1A)
- PHC3 (polyhomeotic homolog 3)
- KDM7A (lysine demethylase 7A)
- NANOS1 (nanos C2HC-type zinc finger 1)
- HIRA (histone cell cycle regulator)
- RMP64 (ribonuclease MRP subunit p64)
- CPD (carboxypeptidase D)
- AFF3 (ALF transcription elongation factor 3)
- DDX5 (DEAD-box helicase 5)
- RAB6A (RAB6A, member RAS oncogene family)
- CBX4 (chromobox 4)
- SENP6 (SUMO specific peptidase 6)
- CSNK1D (casein kinase 1 delta)
- TBC1D8B (TBC1 domain family member 8B)
- CELF1 (CUGBP Elav-like family member 1)
- TLE4 (TLE family member 4, transcriptional corepressor)
- SLC7A1 (solute carrier family 7 member 1)
- IPCEF1 (interaction protein for cytohesin exchange factors 1)
- HLF (HLF transcription factor, PAR bZIP family member)
- SIN3A (SIN3 transcription regulator family member A)
- RAD23B (RAD23 nucleotide excision repair protein B)
- IGFBP3 (insulin like growth factor binding protein 3)
- SMCHD1 (structural maintenance of chromosomes flexible hinge domain containing 1)
- YAF2 (YY1 associated factor 2)
- ITPR3 (inositol 1,4,5-trisphosphate receptor type 3)
- H3-3B (H3.3 histone B)
- FBXO21 (F-box protein 21)
- CSNK1A1 (casein kinase 1 alpha 1)
- ARFGEF3 (ARFGEF family member 3)
- CSRNP2 (cysteine and serine rich nuclear protein 2)
- GAPVD1 (GTPase activating protein and VPS9 domains 1)
- EPHA3 (EPH receptor A3)
- CRK (CRK proto-oncogene, adaptor protein)
- RPRD1B (regulation of nuclear pre-mRNA domain containing 1B)
- NRP1 (neuropilin 1)
- FOXO4 (forkhead box O4)
- QSER1 (glutamine and serine rich 1)
- NAA50 (N-alpha-acetyltransferase 50, NatE catalytic subunit)
- LIN54 (lin-54 DREAM MuvB core complex component)
- MICAL3 (microtubule associated monooxygenase, calponin and LIM domain containing 3)
- NUFIP2 (nuclear FMR1 interacting protein 2)
- ZNF516 (zinc finger protein 516)
- DCLK1 (doublecortin like kinase 1)
- AMPD3 (adenosine monophosphate deaminase 3)
- SLAIN2 (SLAIN family member 2)
- PCDH17 (protocadherin 17)
- CCDC6 (coiled-coil domain containing 6)
- ARHGEF12 (Rho guanine nucleotide exchange factor 12)
- ITCH (itchy E3 ubiquitin protein ligase)
- IGF1R (insulin like growth factor 1 receptor)
- FRMPD4 (FERM and PDZ domain containing 4)
- PDK3 (pyruvate dehydrogenase kinase 3)
- SH3PXD2A (SH3 and PX domains 2A)
- RGS5 (regulator of G protein signaling 5)
- TMEM33 (transmembrane protein 33)
- GAS7 (growth arrest specific 7)
- PLXNA1 (plexin A1)
- HAUS3 (HAUS augmin like complex subunit 3)
- TNRC6B (trinucleotide repeat containing adaptor 6B)
- NEGR1 (neuronal growth regulator 1)
